negative regulation of heterochromatin formation
Canis lupus familiaris, Gene Ontology annotations

Any process that stops, prevents, or reduces the frequency, rate or extent of heterochromatin formation.

Identifier: GO:0031452
Synonyms: chromatin decompaction; chromatin decondensation; down regulation of heterochromatin formation; down-regulation of heterochromatin formation; downregulation of heterochromatin formation; negative regulation of heterochromatin assembly
Parent terms: is a positive regulation of gene expression; is a regulation of heterochromatin formation; is a negative regulation of heterochromatin organization
Regulates: negatively regulates heterochromatin formation
Child terms with annotated genes: negative regulation of regulatory ncRNA-mediated heterochromatin formation (2); negative regulation of rDNA heterochromatin formation (1); negative regulation of DNA methylation-dependent heterochromatin formation (2)
Aspect: biological process
Evidence codes: IEA electronic annotation

Genes annotated directly (1):
- DYRK1A (dual specificity tyrosine phosphorylation regulated kinase 1A): involved in, IEA

Further genes annotated to more specific terms (5):
ERI2, DNMT3L, PHF2, ERI1, KMT2A
